Organism: Bos taurus
Source: Gene Ontology annotations
Aspect: biological process
Evidence codes: IEA electronic annotation; ISS sequence or structural similarity

Genes annotated directly (1):
- ARL8B (ADP ribosylation factor like GTPase 8B): involved in, IEA; ISS

GO term: antigen processing and presentation of polysaccharide antigen via MHC class II
The process in which an antigen-presenting cell expresses a polysaccharide antigen on its cell surface in association with an MHC class II protein complex.
Identifier: GO:0002505
Synonyms: polysaccharide antigen processing and presentation via MHC class II
Parent terms: is a antigen processing and presentation of peptide or polysaccharide antigen via MHC class II
